PMC8855909-CAM4-11-1232-s003.xlsx-top200-up-genes annotated-OFFICIAL GENE SYMBOL
Homo sapiens, Enrichr library Rummagene signatures

Study: PMC8855909
Set type: gene sets mined from supplementary tables of open-access papers
Resource: https://rummagene.com/

Labelled up (194):
SNX5, STMP1, RHOJ, NEK8, ANXA3, ARHGAP31, GSAP, TRMT9B, LRRC37A, PIN4, BBS5, DMGDH, SULT1A1, TRIM9, FANCL, CTSE, TTC8, ST3GAL5, BCHE, PDE3B, PLEKHH2, SPRY4, HCAR1, CARD6, CAV2,
WDR64, NHLRC3, ABCA13, PRRX1, SPAG16, FAM185A, FREM2, GRIP1, SULT1A2, UNC80, ALDH1A1, PRICKLE2, FAM13C, PDE8B, UGT2B17, LRRK2, ATP4B, MNDA, PTPRZ1, SPATA9, HMGN3, CCDC110, ATP1B1, MYO5C, MTARC1,
FXYD1, ATG10, LGI4, BOC, MFSD6, FGF2, EFNA5, BBOF1, UGT2B7, HEMK2, BUD23, DNAI3, CHRDL1, TPK1, FBXO4, GUSB, IGFBP3, BFSP1, GCKR, UGT2B28, SMARCE1, MMP27, LRRC37B, BECN1, PDGFD,
SNED1, CD200, LAMA4, KCNJ10, TGFBR3, MOCS2, EPHX2, DPY19L2, CFH, UGT2B4, SMIM11, OPN3, HSD17B7, HIBCH, SULT1A3, SULT1A4, PLEKHA2, DPY19L2P1, CACNB4, KLHDC9, ADRA2B, ZNF18, UTS2B, DYNLT5, DPF3,
MTTP, ATP1B2, RBMS3, NR3C2, ZSWIM5, FMO4, OPN1SW, ELOVL2, SGSM2, ZNF287, KCNE1, ALDH1A3, ID4, TNFSF13, ABCA5, PABPC5, AQP4, CMTM5, RAPGEF4, UGT2B15, AMN1, CNPY4, LRRC37A2, GRIA4, CDADC1,
LHFPL3, SSPN, ABCA6, CHL1, PRELID2, OR2A42, RS1, OMG, PYHIN1, CHODL, FABP7, CNOT4, GTF2IRD2B, TPD52L1, SLC16A12, ARHGAP20, MGME1, WNK4, NFIA, UGT2B10, GALC, SH3BGRL, SLC5A9, CLCN5, GTF2IRD2,
KBTBD12, PLSCR4, FGF1, ANGPT2, RIPOR2, ZNF334, LRRC37A3, PXMP4, CROT, TMEM232, POU3F3, UGT2B11, CRHBP, PLPPR5, CYP39A1, GNPTG, KLHL3, HDHD2, MTUS1, DPY19L2P2, VPS45, CNTN1, F5, STAT5B, SNX1,
SNX10, MRPS6, HKDC1, TSPAN7, LRP2, OR2A1, TMEM150C, C1QTNF3, HFE, ITIH6, ATP6AP2, NAALADL2, GABRP, LRRTM4, MRAP2, CSPG4, KLHL41, FMO5, TUBG2
